Saimiri sciureus: curated Gene Ontology annotations
Source: UniProt-GOA
Evidence codes: ISS sequence or structural similarity; TAS traceable author statement

C-C chemokine receptor activity (molecular function, GO:0016493)
- CCR5 (C-C chemokine receptor type 5): enables, ISS

C-X-C motif chemokine 12 receptor activity (molecular function, GO:0038147)
- CXCR4 (C-X-C chemokine receptor type 4): enables, ISS

DNA binding (molecular function, GO:0003677)
- APP (Amyloid-beta precursor protein): enables, ISS

DNA-binding transcription factor activity (molecular function, GO:0003700)
- NR3C1 (Glucocorticoid receptor): enables, ISS

MHC class II protein complex binding (molecular function, GO:0023026)
- CD4 (T-cell surface glycoprotein CD4): enables, ISS

RNA nuclease activity (molecular function, GO:0004540)
- ANG (Angiogenin): enables, ISS

SH2 domain binding (molecular function, GO:0042169)
- LCK (Proto-oncogene tyrosine-protein kinase LCK): enables, ISS

actin binding (molecular function, GO:0003779)
- ANG: enables, ISS

alpha-(1,2)-fucosyltransferase activity (molecular function, GO:0031127)
- FUT1 (Galactoside alpha-(1,2)-fucosyltransferase 1): enables, ISS

copper ion binding (molecular function, GO:0005507)
- PRNP (Major prion protein): enables, ISS
- ANG: enables, ISS

heparan sulfate proteoglycan binding (molecular function, GO:0043395)
- APOE (Apolipoprotein E): enables, ISS

heparin binding (molecular function, GO:0008201)
- APOE: enables, ISS
- ANG: enables, ISS

identical protein binding (molecular function, GO:0042802)
- APOE: enables, ISS

low-density lipoprotein particle receptor binding (molecular function, GO:0050750)
- APOE: enables, ISS

nitrite reductase activity (molecular function, GO:0098809)
- MB (Myoglobin): enables, ISS

nuclear receptor activity (molecular function, GO:0004879)
- NR3C1: enables, ISS

oxygen carrier activity (molecular function, GO:0005344)
- MB: enables, ISS

pattern recognition receptor activity (molecular function, GO:0038187)
- TRIM5 (Tripartite motif-containing protein 5): enables, ISS

peroxidase activity (molecular function, GO:0004601)
- MB: enables, ISS

protein homodimerization activity (molecular function, GO:0042803)
- ANG: enables, ISS

protein sequestering activity (molecular function, GO:0140311)
- CD59 (CD59 glycoprotein): enables, ISS

protein serine/threonine phosphatase activity (molecular function, GO:0004722)
- LCK: enables, ISS

protein tyrosine kinase activity (molecular function, GO:0004713)
- LCK: enables, ISS

quinol-cytochrome-c reductase activity (molecular function, GO:0008121)
- UQCRFS1 (Cytochrome b-c1 complex subunit Rieske, mitochondrial): enables, ISS

signaling receptor binding (molecular function, GO:0005102)
- ANG: enables, ISS

steroid binding (molecular function, GO:0005496)
- SERPINA6 (Corticosteroid-binding globulin): enables, ISS
- NR3C1: enables, ISS

steroid hormone binding (molecular function, GO:1990239)
- NR3C1: enables, ISS

tRNA-specific ribonuclease activity (molecular function, GO:0004549)
- ANG: enables, ISS

ubiquitin-protein transferase activity (molecular function, GO:0004842)
- TRIM5: enables, ISS

Golgi apparatus (cellular component, GO:0005794)
- PRNP: located in, ISS
- APP: located in, ISS

Golgi-associated vesicle (cellular component, GO:0005798)
- APP: located in, ISS

P-body (cellular component, GO:0000932)
- TRIM5: located in, ISS

anchoring junction (cellular component, GO:0070161)
- CXCR4: located in, ISS

angiogenin-PRI complex (cellular component, GO:0032311)
- ANG: part of, ISS

axon (cellular component, GO:0030424)
- APP: located in, ISS

basement membrane (cellular component, GO:0005604)
- ANG: located in, ISS

cell surface (cellular component, GO:0009986)
- APP: located in, ISS

chromosome (cellular component, GO:0005694)
- NR3C1: located in, ISS

cytoplasm (cellular component, GO:0005737)
- APP: located in, ISS
- TRIM5: located in, ISS
- NR3C1: located in, ISS
- ANG: is active in, ISS

cytoplasmic ribonucleoprotein granule (cellular component, GO:0036464)
- TRIM5: located in, ISS

cytoplasmic vesicle (cellular component, GO:0031410)
- APP: located in, ISS

early endosome (cellular component, GO:0005769)
- CXCR4: located in, ISS
- APP: located in, ISS

endocytic vesicle (cellular component, GO:0030139)
- ANG: located in, ISS

endoplasmic reticulum (cellular component, GO:0005783)
- APP: located in, ISS

external side of plasma membrane (cellular component, GO:0009897)
- CCR5: located in, ISS

extracellular exosome (cellular component, GO:0070062)
- APOE: located in, ISS

extracellular matrix (cellular component, GO:0031012)
- APOE: located in, ISS

extracellular region (cellular component, GO:0005576)
- RNASE6 (Ribonuclease K6): located in, ISS
- CD59: located in, ISS
- IL6 (Interleukin-6): located in, ISS
- APP: located in, ISS
- IFNG (Interferon gamma): located in, ISS
- IL10 (Interleukin-10): located in, ISS
- APOE: located in, ISS
- ANG: located in, ISS

extracellular vesicle (cellular component, GO:1903561)
- APOE: located in, ISS

high-density lipoprotein particle (cellular component, GO:0034364)
- APOE: part of, ISS

intermediate-density lipoprotein particle (cellular component, GO:0034363)
- APOE: part of, ISS

late endosome (cellular component, GO:0005770)
- CXCR4: located in, ISS

low-density lipoprotein particle (cellular component, GO:0034362)
- APOE: part of, ISS

lysosome (cellular component, GO:0005764)
- CXCR4: located in, ISS
- RNASE6: located in, ISS

membrane (cellular component, GO:0016020)
- THBD (Thrombomodulin): located in, ISS
- APP: located in, ISS

membrane raft (cellular component, GO:0045121)
- LCK: located in, ISS
- PRNP: colocalizes with, ISS

mitochondrial inner membrane (cellular component, GO:0005743)
- COX4I1 (Cytochrome c oxidase subunit 4 isoform 1, mitochondrial): located in, ISS
- COX8A (Cytochrome c oxidase subunit 8A, mitochondrial): located in, ISS
- COX7C (Cytochrome c oxidase subunit 7C, mitochondrial): located in, ISS
- MT-CYB (Cytochrome b): located in, ISS
- COX6C (Cytochrome c oxidase subunit 6C): located in, ISS
- COX5A (Cytochrome c oxidase subunit 5A, mitochondrial): located in, ISS
- COX7A1 (Cytochrome c oxidase subunit 7A1, mitochondrial): located in, ISS

mitochondrion (cellular component, GO:0005739)
- TAZ (Tafazzin): located in, ISS
- NR3C1: located in, ISS
- UQCRFS1: located in, ISS

multivesicular body, internal vesicle (cellular component, GO:0097487)
- APOE: located in, ISS

nuclear speck (cellular component, GO:0016607)
- NR3C1: located in, ISS

nucleolus (cellular component, GO:0005730)
- ANG: located in, ISS

nucleus (cellular component, GO:0005634)
- APP: located in, ISS
- TRIM5: located in, ISS
- NR3C1: located in, ISS
- ANG: located in, ISS; is active in, ISS

pericentriolar material (cellular component, GO:0000242)
- LCK: located in, ISS

perikaryon (cellular component, GO:0043204)
- APP: located in, ISS

plasma membrane (cellular component, GO:0005886)
- CXCR4: located in, ISS
- CD59: located in, ISS; is active in, ISS
- PRNP: located in, ISS
- APP: located in, ISS
- CD8B (T-cell surface glycoprotein CD8 beta chain): located in, ISS
- CCR5: located in, ISS
- CD4: located in, ISS

recycling endosome (cellular component, GO:0055037)
- APP: located in, ISS

sarcoplasm (cellular component, GO:0016528)
- MB: located in, ISS

very-low-density lipoprotein particle (cellular component, GO:0034361)
- APOE: part of, ISS

CXCL12-activated CXCR4 signaling pathway (biological process, GO:0038160)
- CXCR4: involved in, ISS

T cell differentiation (biological process, GO:0030217)
- LCK: involved in, ISS
- CD4: involved in, ISS PMID:1533274

T cell selection (biological process, GO:0045058)
- CD4: involved in, ISS PMID:9551897

T-helper 17 cell lineage commitment (biological process, GO:0072540)
- IL6: involved in, ISS

actin filament polymerization (biological process, GO:0030041)
- ANG: involved in, ISS

activation of innate immune response (biological process, GO:0002218)
- TRIM5: involved in, ISS

adenylate cyclase-inhibiting G protein-coupled receptor signaling pathway (biological process, GO:0007193)
- CXCR4: involved in, ISS

adult locomotory behavior (biological process, GO:0008344)
- APP: involved in, ISS

angiogenesis (biological process, GO:0001525)
- ANG: involved in, ISS

axo-dendritic transport (biological process, GO:0008088)
- APP: involved in, ISS

axon midline choice point recognition (biological process, GO:0016199)
- APP: involved in, ISS

axonogenesis (biological process, GO:0007409)
- APP: involved in, ISS

cardiolipin acyl-chain remodeling (biological process, GO:0035965)
- TAZ: involved in, ISS

cellular response to cytokine stimulus (biological process, GO:0071345)
- CXCR4: involved in, ISS

cellular response to glucocorticoid stimulus (biological process, GO:0071385)
- NR3C1: involved in, ISS

cellular response to steroid hormone stimulus (biological process, GO:0071383)
- NR3C1: involved in, ISS

cholesterol efflux (biological process, GO:0033344)
- APOE: involved in, ISS

chylomicron remnant clearance (biological process, GO:0034382)
- APOE: involved in, ISS

collateral sprouting in absence of injury (biological process, GO:0048669)
- APP: involved in, ISS

cytoplasmic stress granule assembly (biological process, GO:0034063)
- ANG: involved in, ISS

defense response to virus (biological process, GO:0051607)
- TRIM5: involved in, TAS PMID:22291694

dendrite development (biological process, GO:0016358)
- APP: involved in, ISS

endocytosis (biological process, GO:0006897)
- APP: involved in, ISS

extracellular matrix organization (biological process, GO:0030198)
- APP: involved in, ISS

glucose homeostasis (biological process, GO:0042593)
- IL6: involved in, ISS

glycoprotein biosynthetic process (biological process, GO:0009101)
- FUT1: involved in, ISS

hematopoietic stem cell proliferation (biological process, GO:0071425)
- ANG: involved in, ISS

hepatocyte proliferation (biological process, GO:0072574)
- IL6: involved in, ISS

high-density lipoprotein particle assembly (biological process, GO:0034380)
- APOE: involved in, ISS

interleukin-10-mediated signaling pathway (biological process, GO:0140105)
- IL10: involved in, ISS

interleukin-6-mediated signaling pathway (biological process, GO:0070102)
- IL6: involved in, ISS

intermediate-density lipoprotein particle clearance (biological process, GO:0071831)
- APOE: involved in, ISS

intracellular copper ion homeostasis (biological process, GO:0006878)
- APP: involved in, ISS

ionotropic glutamate receptor signaling pathway (biological process, GO:0035235)
- APP: involved in, ISS

lipoprotein biosynthetic process (biological process, GO:0042158)
- APOE: involved in, ISS

liver regeneration (biological process, GO:0097421)
- IL6: involved in, ISS

locomotory behavior (biological process, GO:0007626)
- APP: involved in, ISS

mating behavior (biological process, GO:0007617)
- APP: involved in, ISS

melanosome organization (biological process, GO:0032438)
- APOE: involved in, ISS

mitochondrial respirasome assembly (biological process, GO:0097250)
- COX7A1: involved in, ISS

necroptotic signaling pathway (biological process, GO:0097527)
- TNF (Tumor necrosis factor): involved in, ISS

negative regulation of B cell proliferation (biological process, GO:0030889)
- IL10: involved in, ISS

negative regulation of activation of membrane attack complex (biological process, GO:0001971)
- CD59: involved in, ISS

negative regulation of amyloid fibril formation (biological process, GO:1905907)
- APOE: involved in, ISS

negative regulation of apoptotic process (biological process, GO:0043066)
- ANG: involved in, ISS

negative regulation of complement activation (biological process, GO:0045916)
- CD59: involved in, ISS

negative regulation of complement-dependent cytotoxicity (biological process, GO:1903660)
- CD59: involved in, ISS

negative regulation of cytokine production involved in immune response (biological process, GO:0002719)
- IL10: involved in, ISS

negative regulation of inflammatory response (biological process, GO:0050728)
- IL10: involved in, ISS

negative regulation of interleukin-6 production (biological process, GO:0032715)
- IL10: involved in, ISS

negative regulation of membrane protein ectodomain proteolysis (biological process, GO:0051045)
- IL10: involved in, ISS

negative regulation of smooth muscle cell proliferation (biological process, GO:0048662)
- ANG: involved in, ISS

negative regulation of translation in response to stress (biological process, GO:0032055)
- ANG: involved in, ISS

neuron projection development (biological process, GO:0031175)
- APP: involved in, ISS
- APOE: involved in, ISS

neuron remodeling (biological process, GO:0016322)
- APP: involved in, ISS

olfactory bulb development (biological process, GO:0021772)
- FUT1: involved in, ISS

positive regulation of B cell apoptotic process (biological process, GO:0002904)
- IL10: involved in, ISS

positive regulation of MAPK cascade (biological process, GO:0043410)
- TRIM5: involved in, ISS

positive regulation of T cell activation (biological process, GO:0050870)
- LCK: involved in, ISS

positive regulation of amyloid-beta clearance (biological process, GO:1900223)
- APOE: involved in, ISS

positive regulation of canonical NF-kappaB signal transduction (biological process, GO:0043123)
- TRIM5: involved in, ISS

positive regulation of cell-matrix adhesion (biological process, GO:0001954)
- FUT1: involved in, ISS

positive regulation of cytokine production (biological process, GO:0001819)
- IL10: involved in, ISS

positive regulation of endothelial cell migration (biological process, GO:0010595)
- FUT1: involved in, ISS

positive regulation of endothelial cell proliferation (biological process, GO:0001938)
- ANG: involved in, ISS

positive regulation of endothelial cell-matrix adhesion (biological process, GO:1904906)
- FUT1: involved in, ISS

positive regulation of intrinsic apoptotic signaling pathway (biological process, GO:2001244)
- LCK: involved in, ISS

positive regulation of mitotic cell cycle (biological process, GO:0045931)
- APP: involved in, ISS

positive regulation of protein secretion (biological process, GO:0050714)
- ANG: involved in, ISS

positive regulation of receptor signaling pathway via STAT (biological process, GO:1904894)
- IL6: involved in, ISS

positive regulation of sprouting angiogenesis (biological process, GO:1903672)
- FUT1: involved in, ISS

positive regulation of transcription by RNA polymerase II (biological process, GO:0045944)
- NR3C1: involved in, ISS
- IL10: involved in, ISS

protein K63-linked ubiquitination (biological process, GO:0070534)
- TRIM5: involved in, ISS

rRNA transcription (biological process, GO:0009303)
- ANG: involved in, ISS

regulation of glucagon secretion (biological process, GO:0070092)
- IL6: involved in, ISS

regulation of insulin secretion (biological process, GO:0050796)
- IL6: involved in, ISS

regulation of lipopolysaccharide-mediated signaling pathway (biological process, GO:0031664)
- TRIM5: involved in, ISS

regulation of multicellular organism growth (biological process, GO:0040014)
- APP: involved in, ISS

regulation of synapse structure or activity (biological process, GO:0050803)
- APP: involved in, ISS

regulation of translation (biological process, GO:0006417)
- APP: involved in, ISS

removal of superoxide radicals (biological process, GO:0019430)
- MB: involved in, ISS

respiratory electron transport chain (biological process, GO:0022904)
- UQCRFS1: involved in, ISS

response to activity (biological process, GO:0014823)
- IL6: involved in, ISS

response to glucocorticoid (biological process, GO:0051384)
- IL10: involved in, ISS

response to hypoxia (biological process, GO:0001666)
- ANG: involved in, ISS

response to molecule of bacterial origin (biological process, GO:0002237)
- IL10: involved in, ISS

response to xenobiotic stimulus (biological process, GO:0009410)
- LCK: involved in, ISS

signaling (biological process, GO:0023052)
- ANG: involved in, ISS

triglyceride-rich lipoprotein particle clearance (biological process, GO:0071830)
- APOE: involved in, ISS

vascular endothelial growth factor production (biological process, GO:0010573)
- TNF: involved in, ISS
- IL6: involved in, ISS

very-low-density lipoprotein particle clearance (biological process, GO:0034447)
- APOE: involved in, ISS

visual learning (biological process, GO:0008542)
- APP: involved in, ISS
